iron-sulfur cluster export from the mitochondrion
Homo sapiens, Gene Ontology annotations

The directed movement of iron sulfur clusters from inside the mitochondrion into the cytosol by crossing the inner mitochondrial membrane.

Identifier: GO:0140466
Parent terms: is a iron-sulfur cluster transmembrane transport
Aspect: biological process
Evidence codes: IMP mutant phenotype

Genes annotated directly (1):
- ABCB7 (ATP binding cassette subfamily B member 7): involved in, IMP PMID:33157103
